# SCN3B

Organism: Homo sapiens
Source: Enrichr library BioPlex 2017
Set type: proteins that physically interact with the named protein or belong to its complex
Resource: http://bioplex.hms.harvard.edu/

Genes (67):
- TMEM87A (transmembrane protein 87A)
- RRP12 (ribosomal RNA processing 12 homolog)
- MUL1 (mitochondrial E3 ubiquitin protein ligase 1)
- BCAP31 (B cell receptor associated protein 31)
- TMED7 (transmembrane p24 trafficking protein 7)
- LRFN1 (leucine rich repeat and fibronectin type III domain containing 1)
- FAR2 (fatty acyl-CoA reductase 2)
- TNFSF9 (TNF superfamily member 9)
- ALG8 (ALG8 alpha-1,3-glucosyltransferase)
- ST6GALNAC3 (ST6 N-acetylgalactosaminide alpha-2,6-sialyltransferase 3)
- FAM20B (FAM20B glycosaminoglycan xylosylkinase)
- ENTPD4 (ectonucleoside triphosphate diphosphohydrolase 4)
- HSDL1 (hydroxysteroid dehydrogenase like 1)
- SLC35B2 (solute carrier family 35 member B2)
- OSTC (oligosaccharyltransferase complex non-catalytic subunit)
- MED23 (mediator complex subunit 23)
- ARV1 (ARV1 fatty acid homeostasis modulator)
- UTP20 (UTP20 small subunit processome component)
- NF1 (neurofibromin 1)
- EIF2AK3 (eukaryotic translation initiation factor 2 alpha kinase 3)
- RETSAT (retinol saturase)
- MTCH1 (mitochondrial carrier 1)
- TRRAP (transformation/transcription domain associated protein)
- GCN1 (GCN1 activator of EIF2AK4)
- INTS7 (integrator complex subunit 7)
- SFXN3 (sideroflexin 3)
- GLB1L2 (galactosidase beta 1 like 2)
- ABCB8 (ATP binding cassette subfamily B member 8)
- MTCL3 (MTCL family member 3)
- XXYLT1 (xyloside xylosyltransferase 1)
- VTI1B (vesicle transport through interaction with t-SNAREs 1B)
- MTOR (mechanistic target of rapamycin kinase)
- TARBP1 (tRNA guanosine 2 -O-methyltransferase TARBP1)
- TUSC3 (tumor suppressor candidate 3)
- ALG6 (ALG6 alpha-1,3-glucosyltransferase)
- ATP9A (ATPase phospholipid transporting 9A)
- DHRS7 (dehydrogenase/reductase 7)
- URB2 (URB2 ribosome biogenesis homolog)
- ABCC5 (ATP binding cassette subfamily C member 5)
- PEX10 (peroxisomal biogenesis factor 10)
- ZNF146 (zinc finger protein 146)
- TMTC3 (transmembrane O-mannosyltransferase targeting cadherins 3)
- STEAP3 (STEAP3 metalloreductase)
- B3GALT6 (beta-1,3-galactosyltransferase 6)
- OMA1 (OMA1 zinc metallopeptidase)
- NOC2L (NOC2 like nucleolar associated transcriptional repressor)
- TMEM181 (transmembrane protein 181)
- TMEM115 (transmembrane protein 115)
- PDS5B (PDS5 cohesin associated factor B)
- TMEM39B (transmembrane protein 39B)
- ATR (ATR checkpoint kinase)
- PEX16 (peroxisomal biogenesis factor 16)
- EXTL2 (exostosin like glycosyltransferase 2)
- ABCD1 (ATP binding cassette subfamily D member 1)
- ATP13A2 (ATPase cation transporting 13A2)
- CENPN (centromere protein N)
- USP30 (ubiquitin specific peptidase 30)
- TMTC4 (transmembrane O-mannosyltransferase targeting cadherins 4)
- ENTPD7 (ectonucleoside triphosphate diphosphohydrolase 7)
- DPY19L1 (dpy-19 like C-mannosyltransferase 1)
- FGFR1 (fibroblast growth factor receptor 1)
- SLC38A3 (solute carrier family 38 member 3)
- BCAP29 (B cell receptor associated protein 29)
- TMED4 (transmembrane p24 trafficking protein 4)
- MANEA (mannosidase endo-alpha)
- CENPL (centromere protein L)
- MYO1D (myosin ID)
